GO term: cohesin complex
Species: Homo sapiens
Database: Gene Ontology annotations
Description: A protein complex that is required for sister chromatid cohesion in eukaryotes. The cohesin complex forms a molecular ring complex, and is composed of structural maintenance of chromosomes (SMC) and kleisin proteins. For example, in yeast, the complex is composed of the SMC proteins Smc1p and Smc3p, and the kleisin protein Scc1p. In vertebrates, the complex is composed of the SMC1 (SMC1A or SMC1B) and SMC3 heterodimer attached via their hinge domains to a kleisin (RAD21, REC8 or RAD21L) which links them, and one STAG protein (STAG1, STAG2 or STAG3).
Identifier: GO:0008278
Synonyms: SMC/kleisin ring complex
Parent terms: is a protein-containing complex; part of chromosome
Child terms with annotated genes: mitotic cohesin complex (6); meiotic cohesin complex (7)
Aspect: cellular component
Evidence codes: IBA biological aspect of ancestor; IDA direct assay; IEA electronic annotation; IMP mutant phenotype; NAS non-traceable author statement; TAS traceable author statement

Genes annotated directly (8):
- RAD21L1 (RAD21 cohesin complex component like 1): part of, IEA
- SMC1A (structural maintenance of chromosomes 1A): part of, TAS PMID:11076961; IDA PMID:11590136; IDA PMID:22628566; IDA PMID:9789013; 1 more
- SMC1B (structural maintenance of chromosomes 1B): part of, IEA
- STAG2 (STAG2 cohesin complex component): part of, IDA PMID:11590136; IMP PMID:29263825; IBA
- REC8 (REC8 meiotic cohesin complex component): part of, IEA
- STAG1 (STAG1 cohesin complex component): part of, IDA PMID:11590136; IDA PMID:22628566; IBA
- RAD21 (RAD21 cohesin complex component): part of, IDA PMID:11590136; TAS PMID:19468298; IDA PMID:22628566; IEA
- SMC3 (structural maintenance of chromosomes 3): part of, IDA PMID:11590136; IDA PMID:22628566; NAS PMID:9506951; IDA PMID:9789013; 1 more

Further genes annotated to more specific terms (3):
- SGO1 (shugoshin 1)
- SGO2 (shugoshin 2)
- STAG3 (STAG3 cohesin complex component)
